Transcription factor: USP7 (ubiquitin specific peptidase 7) (part 3 of 3)
Species: Homo sapiens
Database: TFLink, small- and large-scale evidence

Targets, continued:
RAPGEFL1, RAPH1, RARA, RARS1, RARS2, RASA1, RASA4, RASAL1, RASD1, RASGEF1B, RASGRF1, RASGRF2, RASGRP1, RASGRP2, RASGRP3, RASIP1, RASL10A, RASL10B, RASL11A, RASL11B, RASSF1, RASSF3, RASSF5, RASSF7, RAVER1,
RAVER2, RB1, RB1CC1, RBAK, RBAK-RBAKDN, RBBP4, RBBP5, RBBP6, RBBP7, RBBP9, RBCK1, RBFA, RBIS, RBKS, RBL2, RBM11, RBM12B, RBM14, RBM15, RBM15B, RBM17, RBM22, RBM25, RBM27, RBM28,
RBM3, RBM34, RBM38, RBM42, RBM43, RBM45, RBM47, RBM48, RBM4B, RBM6, RBM7, RBM8A, RBMS1, RBMX, RBPJ, RBPJL, RBPMS, RBSN, RBX1, RC3H1, RCAN1, RCAN2, RCBTB1, RCBTB2, RCC1,
RCC1L, RCCD1, RCN1, RCN2, RCOR1, RCOR2, RCOR3, RDH11, RDH13, RDH14, RDM1, RDX, RECK, RECQL, REEP1, REEP2, REEP4, REG4, REL, RELA, RELCH, RELL1, RELN, RELT, REN,
REPIN1, REPS1, REPS2, RER1, RERE, RERG, RESF1, RET, RETNLB, RETREG2, RETSAT, REV1, REV3L, REX1BD, REXO1, REXO4, RFC1, RFC2, RFC5, RFFL, RFK, RFLNA, RFPL2, RFT1, RFTN1,
RFWD3, RFX1, RFX2, RFX7, RFXANK, RGCC, RGL1, RGL2, RGL3, RGL4, RGP1, RGPD8, RGS10, RGS16, RGS18, RGS3, RGS5, RGS6, RGS7, RGS8, RGS9, RHBDD1, RHBDD2, RHBDD3, RHBDF1,
RHBDF2, RHBDL3, RHCE, RHEB, RHEBL1, RHEX, RHNO1, RHOBTB1, RHOBTB2, RHOBTB3, RHOF, RHOG, RHOH, RHOQ, RHOT1, RHOT2, RIBC1, RIBC2, RIC1, RIC8A, RICTOR, RIDA, RIIAD1, RILP, RILPL1,
RILPL2, RIMKLA, RIMS1, RING1, RINT1, RIOK1, RIOK3, RIOX1, RIPOR1, RIPOR2, RIT1, RITA1, RLF, RLIG1, RMC1, RMDN1, RMDN2, RMI2, RMND1, RMND5B, RMP64, RNASE11, RNASE4, RNASEH2A, RNASEH2B,
RNASEH2C, RNASEK, RNASEK-C17orf49, RND3, RNF10, RNF103, RNF11, RNF111, RNF113A, RNF114, RNF115, RNF123, RNF125, RNF13, RNF130, RNF135, RNF138, RNF14, RNF141, RNF144A, RNF144B, RNF145, RNF149, RNF152, RNF166,
RNF167, RNF168, RNF170, RNF175, RNF182, RNF185, RNF187, RNF19A, RNF19B, RNF2, RNF207, RNF212, RNF213, RNF214, RNF215, RNF216, RNF220, RNF227, RNF24, RNF26, RNF31, RNF32, RNF38, RNF4, RNF41,
RNF43, RNF44, RNF6, RNF8, RNFT1, RNFT2, RNGTT, RNH1, RNPEPL1, RNPS1, RO60, ROBO3, ROCK2, ROGDI, ROM1, ROMO1, ROPN1, ROPN1L, RORA, RORB, RORC, RP9, RPA1, RPA3, RPAIN,
RPAP1, RPE, RPF1, RPGR, RPH3AL, RPIA, RPL10, RPL10A, RPL11, RPL12, RPL14, RPL15, RPL17, RPL17-C18orf32, RPL18A, RPL19, RPL22, RPL23, RPL23A, RPL26, RPL26L1, RPL27, RPL27A, RPL29, RPL31,
RPL34, RPL35A, RPL36, RPL36A, RPL36A-HNRNPH2, RPL36AL, RPL37, RPL37A, RPL38, RPL39, RPL4, RPL41, RPL5, RPL6, RPL7A, RPL8, RPLP0, RPLP1, RPLP2, RPN1, RPP14, RPP21, RPP25, RPP30, RPP40,
RPRD1A, RPRD1B, RPRD2, RPRM, RPRML, RPS11, RPS12, RPS14, RPS15, RPS16, RPS17, RPS18, RPS19, RPS2, RPS20, RPS21, RPS23, RPS24, RPS25, RPS26, RPS27, RPS28, RPS29, RPS3, RPS3A,
RPS4X, RPS4Y1, RPS5, RPS6, RPS6KA1, RPS6KA2, RPS6KA4, RPS6KA5, RPS6KB1, RPS6KB2, RPS7, RPS8, RPS9, RPSA, RPTOR, RPUSD1, RPUSD4, RRAD, RRAGA, RRAS2, RREB1, RRM1, RRM2B, RRN3, RRP1,
RRP12, RRP15, RRP1B, RRP36, RRP7A, RRP8, RRP9, RRS1, RSAD1, RSAD2, RSBN1, RSBN1L, RSL1D1, RSL24D1, RSPH1, RSPH3, RSPH6A, RSPO3, RSRC1, RSRP1, RSU1, RTCA, RTCB, RTEL1, RTEL1-TNFRSF6B,
RTF1, RTF2, RTKN, RTKN2, RTL10, RTL8A, RTN3, RTN4R, RTN4RL1, RTRAF, RUBCN, RUBCNL, RUFY1, RUFY2, RUFY4, RUMY1, RUNDC3A, RUNX1, RUNX2, RUNX3, RUSC1, RUSC2, RUSF1, RUVBL1, RUVBL2,
RWDD1, RWDD2A, RWDD2B, RWDD3, RWDD4, RXFP3, RXRG, RYBP, RYK, S100A11, S100A14, S100A2, S100A4, S100A5, S100PBP, S100Z, SAAL1, SAC3D1, SACK1B, SACK1D, SACK1G, SACM1L, SAE1, SALL2, SAMD11,
SAMD14, SAMD15, SAMD3, SAMD4A, SAMHD1, SAMM50, SAMSN1, SAMTOR, SAP18, SAP30BP, SAP30L, SAR1B, SARAF, SARDH, SARS1, SARS2, SART3, SASH3, SAT1, SAT2, SATB1, SATB2, SAV1, SAXO1, SAXO2,
SAXO4, SAXO5, SAXO6, SAYSD1, SBF1, SBF2, SBK1, SBNO2, SC5D, SCAF1, SCAF4, SCAF8, SCAI, SCAMP1, SCAMP2, SCAMP3, SCAMP4, SCAMP5, SCAND1, SCAP, SCAPER, SCARA3, SCARA5, SCARB1, SCARB2,
SCCPDH, SCFD1, SCFD2, SCG2, SCLY, SCMH1, SCML2, SCN1B, SCN3A, SCN3B, SCN5A, SCN8A, SCN9A, SCNM1, SCO1, SCO2, SCP2, SCRIB, SCRN1, SCRN3, SCRT1, SCUBE2, SCYL1, SDAD1, SDC1,
SDC3, SDCBP2, SDE2, SDF2, SDF2L1, SDHA, SDHAF1, SDHAF2, SDHC, SDHD, SDK1, SDK2, SDR39U1, SEC11A, SEC11C, SEC13, SEC14L1, SEC14L2, SEC16A, SEC16B, SEC22B, SEC22C, SEC23A, SEC23B, SEC23IP,
SEC24B, SEC24C, SEC31A, SEC31B, SEC61A1, SEC61A2, SEC61B, SEC61G, SECISBP2, SECTM1, SEH1L, SEL1L, SELE, SELENOF, SELENOH, SELENOI, SELENOS, SELENOT, SELENOW, SELL, SELPLG, SEMA3B, SEMA3D, SEMA3E, SEMA3F,
SEMA4B, SEMA4D, SEMA5B, SEMA6A, SEMA6C, SEMA7A, SENP1, SENP2, SENP3, SENP5, SENP6, SENP7, SENP8, SEPHS1, SEPTIN1, SEPTIN4, SEPTIN5, SEPTIN8, SEPTIN9, SERAC1, SERBP1, SERF2, SERGEF, SERHL2, SERINC1,
SERINC2, SERINC3, SERINC5, SERP1, SERPINB1, SERPINB8, SERPINB9, SERPINE2, SERPINH1, SERTAD2, SESN1, SESN3, SESTD1, SET, SETD1A, SETD2, SETD4, SETD7, SETDB1, SETMAR, SETX, SEZ6, SEZ6L, SEZ6L2, SF1,
SF3A1, SF3A2, SF3A3, SF3B2, SF3B6, SFI1, SFMBT1, SFMBT2, SFN, SFR1, SFSWAP, SFT2D2, SFTA2, SFTPA2, SFTPC, SFXN1, SFXN2, SFXN4, SFXN5, SGCB, SGCE, SGCZ, SGF29, SGK1, SGK3,
SGMS1, SGO1, SGO2, SGPL1, SGPP1, SGPP2, SGSM1, SGSM2, SGTA, SGTB, SH2B1, SH2B2, SH2B3, SH2D2A, SH2D6, SH2D7, SH3BGRL, SH3BGRL3, SH3BP1, SH3BP2, SH3BP5, SH3BP5L, SH3GL1, SH3GL3, SH3GLB1,
SH3GLB2, SH3KBP1, SH3PXD2B, SH3RF2, SH3RF3, SH3TC1, SHANK1, SHARPIN, SHBG, SHC1, SHF, SHISA5, SHISA8, SHISAL2B, SHLD1, SHMT1, SHOC1, SHOC2, SHOX2, SHQ1, SHROOM1, SIAE, SIAH2, SIDT2, SIGIRR,
SIGLEC15, SIGLEC6, SIGMAR1, SIK3, SIL1, SIMC1, SIN3A, SINHCAF, SIPA1, SIPA1L1, SIPA1L3, SIRAL1, SIRAL2, SIRPA, SIRPB1, SIRPG, SIRT1, SIRT2, SIRT4, SIRT5, SIRT6, SIT1, SIX2, SIX4, SKA1,
SKA3, SKAP1, SKIC2, SKIC3, SKIC8, SKIDA1, SKIL, SKP1, SKP2, SLA, SLA2, SLAMF6, SLAMF8, SLBP, SLC11A2, SLC12A2, SLC12A4, SLC12A5, SLC12A6, SLC12A9, SLC13A5, SLC14A2, SLC16A1, SLC16A10, SLC16A2,
SLC16A3, SLC16A6, SLC17A7, SLC18B1, SLC19A2, SLC1A5, SLC20A2, SLC22A11, SLC22A15, SLC22A23, SLC22A4, SLC22A5, SLC23A1, SLC23A2, SLC24A1, SLC24A4, SLC25A11, SLC25A12, SLC25A14, SLC25A15, SLC25A16, SLC25A23, SLC25A24, SLC25A25, SLC25A26,
SLC25A27, SLC25A28, SLC25A3, SLC25A36, SLC25A39, SLC25A4, SLC25A40, SLC25A42, SLC25A43, SLC25A45, SLC25A46, SLC25A48, SLC25A53, SLC25A6, SLC26A11, SLC26A2, SLC26A5, SLC27A1, SLC27A2, SLC27A3, SLC27A4, SLC29A1, SLC29A2, SLC29A4, SLC2A1,
SLC2A13, SLC2A3, SLC2A4RG, SLC2A6, SLC30A2, SLC30A5, SLC31A1, SLC31A2, SLC33A1, SLC33A2, SLC34A2, SLC35A2, SLC35A3, SLC35A5, SLC35B1, SLC35B2, SLC35B3, SLC35C1, SLC35E1, SLC35E2B, SLC35E3, SLC35E4, SLC35F2, SLC35F3, SLC35F5,
SLC35F6, SLC35G1, SLC36A1, SLC36A4, SLC37A1, SLC37A3, SLC38A10, SLC38A12, SLC38A2, SLC38A3, SLC38A7, SLC39A10, SLC39A11, SLC39A13, SLC39A14, SLC39A3, SLC39A6, SLC39A8, SLC3A2, SLC40A1, SLC41A2, SLC41A3, SLC43A1, SLC43A3, SLC44A1,
SLC45A3, SLC45A4, SLC46A1, SLC46A3, SLC48A1, SLC49A4, SLC4A11, SLC4A1AP, SLC4A2, SLC4A3, SLC4A4, SLC4A5, SLC4A7, SLC4A8, SLC50A1, SLC52A2, SLC5A6, SLC60A1, SLC60A2, SLC61A1, SLC66A1, SLC66A2, SLC67A1, SLC67A2, SLC68A1,
SLC6A15, SLC6A4, SLC6A6, SLC6A9, SLC71A3P, SLC75A1, SLC7A11, SLC7A5, SLC7A6, SLC7A6OS, SLC7A7, SLC7A8, SLC8A2, SLC8B1, SLC9A1, SLC9A2, SLC9A6, SLC9A8, SLC9B1, SLC9D1, SLCO3A1, SLCO4A1, SLCO4C1, SLF1, SLF2,
SLFN11, SLFN12, SLFN5, SLIRP, SLIRP-OT1, SLIT1, SLK, SLTM, SLU7, SLX4, SLX4IP, SLX9, SMAD2, SMAD3, SMAD4, SMAD5, SMAD6, SMAGP, SMAP1, SMAP2, SMARCA2, SMARCA4, SMARCAD1, SMARCAL1, SMARCC1,
SMARCC2, SMARCD1, SMARCD2, SMARCD3, SMC1A, SMC1B, SMC2, SMC4, SMC5, SMCO4, SMCR8, SMDT1, SMG1, SMG5, SMG6, SMG7, SMG8, SMG9, SMIM12, SMIM15, SMIM19, SMIM20, SMIM26, SMIM29, SMIM30,
SMIM7, SMIM8, SMKR1, SMN1, SMOC1, SMPD1, SMPD2, SMPD4, SMS, SMTN, SMUG1, SMURF2, SMYD3, SMYD4, SNAI1, SNAP23, SNAP29, SNAP47, SNAPC2, SNAPC3, SNAPC4, SNAPC5, SNAPIN, SNCB, SND1,
SNF8, SNN, SNRK, SNRNP27, SNRNP35, SNRNP70, SNRPA, SNRPA1, SNRPB, SNRPB2, SNRPC, SNRPD2, SNRPD3, SNRPE, SNTG2, SNU13, SNUPN, SNW1, SNX12, SNX13, SNX15, SNX16, SNX17, SNX18, SNX19,
SNX2, SNX20, SNX21, SNX24, SNX25, SNX29, SNX3, SNX32, SNX33, SNX5, SOAT1, SOBP, SOCS1, SOCS3, SOCS4, SOCS5, SOD1, SOD2, SORBS1, SORBS2, SORBS3, SORCS2, SORL1, SOS1, SOS2,
SOST, SOWAHA, SOX12, SOX13, SOX30, SOX7, SP1, SP100, SP3, SP4, SP5, SP7, SP9, SPA17, SPACA6, SPAG1, SPAG4, SPAG5, SPAG8, SPAG9, SPANXB1, SPAST, SPATA1, SPATA13, SPATA17,
SPATA24, SPATA32, SPATA33, SPATA4, SPATA6L, SPATC1L, SPATS2, SPC25, SPCS1, SPCS2, SPCS3, SPDL1, SPDYA, SPECC1, SPEG, SPEN, SPG11, SPG21, SPG7, SPHK1, SPIC, SPICE1, SPIDR, SPIN1, SPINK2,
SPINK9, SPINT2, SPIRE2, SPMIP4, SPN, SPNS3, SPOCD1, SPOCK1, SPOCK3, SPON2, SPOP, SPOPL, SPOUT1, SPPL2B, SPPL3, SPRED1, SPRED3, SPRING, SPRY1, SPRY2, SPRY4, SPRYD3, SPRYD4, SPRYD7, SPSB2,
SPSB4, SPTAN1, SPTB, SPTBN1, SPTBN4, SPTBN5, SPTLC1, SPTSSA, SPTSSB, SPX, SQLE, SQSTM1, SRA1, SRBD1, SRC, SRCAP, SRCIN1, SREBF1, SREBF2, SREK1, SREK1IP1, SRF, SRFBP1, SRGAP1, SRGAP2,
SRGAP3, SRI, SRM, SRP14, SRP19, SRP54, SRP72, SRPRA, SRPRB, SRR, SRRD, SRRM2, SRRM3, SRRM5, SRRT, SRSF1, SRSF10, SRSF11, SRSF2, SRSF3, SRSF5, SRSF6, SRSF8, SRSF9, SS18,
SS18L1, SSBP1, SSBP2, SSBP3, SSBP4, SSH2, SSNA1, SSR2, SSR3, SSR4, SSRP1, SSU72, ST13, ST3GAL2, ST3GAL3, ST3GAL4, ST3GAL5, ST6GALNAC3, ST6GALNAC6, ST7L, ST8SIA6, STAC, STAG2, STAG3, STAM2,
STAMBP, STAP1, STAP2, STAR, STARD10, STARD3, STARD3NL, STARD4, STARD5, STARD7, STAT1, STAT2, STAT3, STAT5B, STAT6, STAU1, STC2, STEAP1, STEAP1B, STEAP3, STEEP1, STIL, STIM1, STIMATE, STIMATE-MUSTN1,
STING1, STIP1, STK10, STK11, STK24, STK25, STK26, STK32B, STK33, STK38, STK4, STK40, STKLD1, STMN3, STMND1, STMP1, STN1, STOML1, STOML2, STON1, STON2, STOX1, STPG1, STRADA, STRADB,
STRBP, STRIP1, STRN, STRN3, STRN4, STT3A, STT3B, STUB1, STX10, STX11, STX12, STX16, STX16-NPEPL1, STX17, STX18, STX2, STX3, STX4, STX6, STX8, STXBP1, STXBP2, STXBP5, STYK1, STYX,
STYXL1, SUB1, SUCLA2, SUCLG1, SUCLG2, SUDS3, SUGCT, SUGP2, SUGT1, SULF2, SULT1A1, SULT1B1, SUMF1, SUMF2, SUMO1, SUMO2, SUMO3, SUN2, SUN5, SUPT4H1, SUPT5H, SUPT6H, SUPT7L, SUPV3L1, SURF1,
SURF2, SURF4, SURF6, SUSD4, SUSD6, SUV39H2, SUZ12, SV2A, SV2B, SV2C, SVIL, SVIP, SVOP, SVOPL, SWT1, SYCE1L, SYCE2, SYCE3, SYCP2, SYDE1, SYDE2, SYF2, SYMPK, SYN1, SYN3,
SYNCRIP, SYNE2, SYNGAP1, SYNGR2, SYNGR3, SYNGR4, SYNJ1, SYNPO, SYNRG, SYP, SYPL1, SYS1, SYS1-DBNDD2, SYT12, SYT14, SYT5, SYT6, SYT7, SYT9, SYTL1, SYTL2, SYTL3, SYVN1, SZRD1, SZT2,
TAB1, TAB2, TACC1, TACC2, TACC3, TACO1, TADA1, TADA3, TAF11, TAF13, TAF1B, TAF1C, TAF1D, TAF3, TAF4, TAF4B, TAF5, TAF5L, TAF6, TAF6L, TAF8, TAF9, TAF9B, TAFA2, TAL1,
TANC1, TANGO2, TANGO6, TANK, TAOK1, TAOK2, TAOK3, TAP1, TAP2, TARBP2, TARS2, TARS3, TAS2R14, TASOR, TATDN1, TATDN2, TATDN3, TAX1BP1, TBATA, TBC1D1, TBC1D10A, TBC1D10B, TBC1D10C, TBC1D13, TBC1D14,
TBC1D15, TBC1D16, TBC1D19, TBC1D2, TBC1D20, TBC1D22B, TBC1D23, TBC1D24, TBC1D2B, TBC1D30, TBC1D31, TBC1D5, TBC1D7, TBC1D8, TBC1D9, TBC1D9B, TBCB, TBCCD1, TBCD, TBCE, TBCEL, TBCK, TBK1, TBKBP1, TBL1X,
TBL1XR1, TBL3, TBP, TBPL1, TBX1, TBX10, TBX20, TBX6, TBXAS1, TCAF1, TCAF2C, TCEA2, TCEANC, TCEANC2, TCF12, TCF19, TCF20, TCF3, TCF4, TCF7, TCF7L2, TCFL5, TCHP, TCOF1, TCP11L1,
TCP11L2, TCTN1, TCTN2, TCTN3, TDP1, TDRD10, TEAD1, TEAD2, TEAD4, TECPR2, TECR, TEDC1, TEDC2, TEFM, TELO2, TENM3, TENT2, TENT4A, TENT4B, TEP1, TEPSIN, TERF2, TERF2IP, TESC, TESK1,
TESK2, TESMIN, TESPA1, TET2, TET3, TEX10, TEX14, TEX19, TEX2, TEX261, TEX30, TEX38, TEX53, TEX55, TEX9, TFAM, TFAP2C, TFB2M, TFDP1, TFDP2, TFE3, TFEB, TFG, TFIP11, TFPT,
TGDS, TGFB1, TGFB2, TGFBR1, TGFBR3, TGFBR3L, TGFBRAP1, TGIF1, TGS1, THADA, THAP1, THAP12, THAP2, THAP3, THAP7, THAP8, THAP9, THBS1, THBS4, THEM6, THEMIS, THOC1, THOC2, THOC3, THOC5,
THOC7, THOP1, THRAP3, THSD4, THSD7A, THSD7B, THUMPD1, THUMPD2, THY1, THYN1, TIA1, TIAL1, TIAM1, TICAM1, TICRR, TIFA, TIGAR, TIGD1, TIGD2, TIGD3, TIGD4, TIGD5, TIGD6, TIGIT, TIMCC,
TIMM10, TIMM10B, TIMM17A, TIMM21, TIMM22, TIMM23B, TIMM29, TIMM44, TIMM50, TIMM8A, TIMM8B, TIMM9, TIMMDC1, TIMP1, TIMP2, TINF2, TIPIN, TIPRL, TIRAP, TJAP1, TJP3, TK1, TK2, TKFC, TLCD1,
TLCD3B, TLCD4, TLCD4-RWDD3, TLCD5, TLDC2, TLE1, TLE2, TLE6, TLK1, TLK2, TLL2, TLN1, TLR5, TLR7, TLR9, TLX2, TM2D1, TM2D3, TM4SF5, TM6SF1, TM7SF2, TM7SF3, TM9SF3, TMA16, TMA7,
TMBIM1, TMBIM4, TMBIM6, TMC4, TMC7, TMCC1, TMCC2, TMCO1, TMCO6, TMED1, TMED10, TMED2, TMED3, TMED8, TMED9, TMEM101, TMEM106A, TMEM106B, TMEM11, TMEM114, TMEM115, TMEM116, TMEM120A, TMEM120B, TMEM121,
TMEM123, TMEM126A, TMEM126B, TMEM127, TMEM128, TMEM131, TMEM131L, TMEM132A, TMEM132B, TMEM134, TMEM135, TMEM138, TMEM143, TMEM147, TMEM14A, TMEM14B, TMEM14C, TMEM150A, TMEM150C, TMEM151A, TMEM151B, TMEM161B, TMEM163, TMEM164, TMEM165,
TMEM167A, TMEM167B, TMEM168, TMEM169, TMEM17, TMEM170B, TMEM175, TMEM177, TMEM179B, TMEM181, TMEM182, TMEM183A, TMEM184A, TMEM184B, TMEM184C, TMEM185B, TMEM187, TMEM192, TMEM198, TMEM200A, TMEM201, TMEM203, TMEM208, TMEM209, TMEM214,
TMEM216, TMEM217, TMEM218, TMEM219, TMEM222, TMEM223, TMEM230, TMEM231, TMEM232, TMEM234, TMEM240, TMEM242, TMEM245, TMEM248, TMEM25, TMEM250, TMEM256, TMEM256-PLSCR3, TMEM258, TMEM259, TMEM260, TMEM266, TMEM267, TMEM268, TMEM33,
TMEM35B, TMEM37, TMEM38A, TMEM39A, TMEM39B, TMEM41A, TMEM42, TMEM44, TMEM50A, TMEM53, TMEM54, TMEM59, TMEM59L, TMEM60, TMEM62, TMEM63A, TMEM63B, TMEM63C, TMEM67, TMEM68, TMEM70, TMEM71, TMEM79, TMEM80, TMEM87A,
TMEM87B, TMEM8B, TMEM91, TMEM94, TMEM9B, TMLHE, TMOD2, TMPPE, TMSB10, TMSB15A, TMSB15B, TMSB4X, TMTC2, TMTC3, TMTC4, TMUB1, TMX2, TMX3, TMX4, TNFAIP1, TNFAIP3, TNFAIP8, TNFRSF10C, TNFRSF11A, TNFRSF11B,
TNFRSF13C, TNFRSF19, TNFRSF8, TNFSF10, TNFSF12, TNFSF4, TNFSF9, TNIP1, TNIP2, TNK1, TNK2, TNKS, TNNC2, TNNI2, TNNI3K, TNNT1, TNNT2, TNNT3, TNPO1, TNPO2, TNRC18, TNRC6A, TNRC6B, TNRC6C, TNS1,
TNS4, TOB1, TOB2, TOE1, TOLLIP, TOM1L1, TOMM22, TOMM40, TOMM40L, TOMM5, TOMM6, TOMM7, TONSL, TOP1MT, TOP3A, TOP3B, TOP6BL, TOPBP1, TOR1A, TOR1AIP1, TOR1AIP2, TOR1B, TOR3A, TOX, TOX2,
TOX4, TP53, TP53BP1, TP53BP2, TP53I11, TP53I3, TP53INP2, TP53RK, TPCN2, TPD52, TPD52L1, TPD52L2, TPGS1, TPGS2, TPH2, TPK1, TPM1, TPM2, TPM3, TPMT, TPP1, TPPP, TPPP2, TPR, TPRA1,
TPRG1, TPRKB, TPRN, TPSD1, TPST2, TPT1, TPX2, TRA2A, TRABD, TRABD2A, TRABD2B, TRADD, TRAF1, TRAF3IP3, TRAF4, TRAF5, TRAF6, TRAFD1, TRAIP, TRAJ31, TRAJ7, TRAK2, TRAM1, TRAM2, TRAP1,
TRAPPC10, TRAPPC11, TRAPPC12, TRAPPC14, TRAPPC2, TRAPPC2B, TRAPPC3, TRAPPC3L, TRAPPC4, TRAPPC5, TRAPPC6B, TRAPPC8, TRAPPC9, TRAV13-1, TRAV18, TRAV5, TRAV8-3, TRAV8-4, TRBJ2-1, TRBJ2-2, TRBV13, TRBV20-1, TRBV20OR9-2, TRBV5-1, TRBV7-2,
TRBV9, TRDMT1, TRERF1, TREX1, TREX2, TRGV1, TRGV2, TRIAP1, TRIB2, TRIB3, TRIM13, TRIM14, TRIM16, TRIM16L, TRIM25, TRIM27, TRIM28, TRIM32, TRIM33, TRIM36, TRIM39, TRIM41, TRIM46, TRIM47, TRIM5,
TRIM56, TRIM65, TRIM67, TRIM68, TRIM69, TRIM7, TRIM8, TRIP11, TRIP12, TRIP13, TRIP4, TRIR, TRIT1, TRMO, TRMT1, TRMT10A, TRMT10B, TRMT10C, TRMT1L, TRMT2A, TRMT6, TRMT61A, TRMT61B, TRMU, TRNP1,
TRNT1, TRPC1, TRPC3, TRPC4AP, TRPM2, TRPM4, TRPM7, TRPM8, TRPT1, TRPV2, TRUB1, TSC1, TSC2, TSC22D1, TSC22D2, TSC22D4, TSEN15, TSEN2, TSEN34, TSEN54, TSFM, TSG101, TSGA10, TSHR, TSHZ3,
TSLIG1, TSLIG2, TSLIG3A, TSLIG3B, TSLIG3C, TSLP, TSN, TSNARE1, TSNAX, TSNAX-DISC1, TSNAXIP1, TSPAN10, TSPAN12, TSPAN14, TSPAN17, TSPAN2, TSPAN3, TSPAN31, TSPAN33, TSPAN4, TSPAN5, TSPAN6, TSPYL2, TSPYL4, TSR1,
TSR2, TSR3, TSSC4, TSSK3, TSSK6, TST, TSTD1, TSTD2, TSTD3P, TTC12, TTC14, TTC16, TTC17, TTC19, TTC21A, TTC21B, TTC23L, TTC24, TTC27, TTC28, TTC32, TTC33, TTC34, TTC38, TTC39A,
TTC39C, TTC4, TTC5, TTC7A, TTC7B, TTC8, TTC9B, TTC9C, TTF1, TTF2, TTI1, TTI2, TTL, TTLL1, TTLL12, TTLL4, TTLL5, TTLL6, TTLL7, TTLL9, TTPAL, TTYH1, TTYH2, TUBA1B, TUBA4A,
TUBB2A, TUBB4A, TUBD1, TUBG2, TUBGCP2, TUBGCP3, TUBGCP4, TUBGCP5, TUBGCP6, TUFM, TULP3, TUSC2, TUT4, TUT7, TVP23B, TVP23C, TWF1, TWNK, TWSG1, TXK, TXLNA, TXLNB, TXN2, TXNDC12, TXNDC15,
TXNDC16, TXNDC17, TXNIP, TXNL1, TXNL4A, TXNRD1, TXNRD2, TYK2, TYMS, TYSND1, TYW2, TYW3, TYW5, TZMP1, U2AF2, U2SURP, UACA, UAP1, UAP1L1, UBA1, UBA2, UBA3, UBA52, UBA6, UBA7,
UBAC1, UBAC2, UBALD2, UBAP1, UBAP1L, UBAP2, UBAP2L, UBASH3B, UBB, UBC, UBE2A, UBE2B, UBE2D1, UBE2D2, UBE2D3, UBE2D4, UBE2E1, UBE2E2, UBE2E3, UBE2F, UBE2F-SCLY, UBE2G2, UBE2H, UBE2J2, UBE2L3,
UBE2L6, UBE2N, UBE2Q1, UBE2Q2, UBE2R2, UBE2S, UBE2V1, UBE2V2, UBE2W, UBE2Z, UBE3B, UBE3C, UBE3D, UBE4A, UBE4B, UBFD1, UBIAD1, UBL7, UBLCP1, UBN2, UBOX5, UBQLN1, UBQLN2, UBQLN4, UBR1,
UBR4, UBR5, UBR7, UBTF, UBXN1, UBXN2A, UBXN2B, UBXN4, UBXN6, UBXN7, UCHL3, UCHL5, UCK1, UEVLD, UFC1, UFD1, UGCG, UGGT1, UGP2, UGT8, UHMK1, UHRF2, UIMC1, ULBP1, ULBP2,
ULK1, ULK3, UMAD1, UMPS, UNC119, UNC119B, UNC13A, UNC13B, UNC45A, UNC50, UNC5A, UNC5B, UNC80, UNC93B1, UNG, UNK, UNKL, UPF1, UPF2, UPF3A, UPF3B, UPP2, UQCC1, UQCC4, UQCC5,
UQCC6, UQCR10, UQCR11, UQCRB, URB2, URGCP, URI1, UROD, USB1, USE1, USF2, USH1G, USHBP1, USO1, USP11, USP12, USP13, USP14, USP15, USP16, USP19, USP2, USP20, USP22, USP24,
USP27X, USP28, USP30, USP32, USP34, USP35, USP36, USP37, USP38, USP39, USP4, USP40, USP41P, USP42, USP46, USP47, USP48, USP54, USP7, USP8, USP9X, USPL1, UST, UTP14A, UTP15,
UTP18, UTP20, UTP25, UTP3, UTP6, UVSSA, UXS1, VAC14, VAMP1, VAMP2, VAMP3, VAMP4, VAMP7, VANGL1, VANGL2, VAPA, VAPB, VARS2, VASH1, VASP, VAT1L, VCF1, VCF2, VCL, VCP,
VCPIP1, VCPKMT, VDAC2, VEGFB, VEPH1, VEZT, VGF, VGLL4, VIM, VIPAS39, VIPR1, VIPR2, VIRMA, VKORC1, VLDLR, VMA12, VMA21, VMAC, VMP1, VOPP1, VPS11, VPS13C, VPS13D, VPS16, VPS18,
VPS25, VPS26B, VPS26C, VPS28, VPS29, VPS33A, VPS33B, VPS35, VPS35L, VPS36, VPS37B, VPS37C, VPS37D, VPS39, VPS45, VPS4A, VPS50, VPS51, VPS52, VPS53, VPS72, VPS8, VPS9D1, VRK1, VRK2,
VRK3, VRTN, VSIG10, VSIG8, VSIR, VSNL1, VSTM2B, VTA1, VTI1A, VTI1B, VWA5A, VWA5B2, VWC2L, WAC, WAPL, WARS1, WARS2, WAS, WASF1, WASF2, WASF3, WASHC2A, WASHC2C, WASHC3, WASHC4,
WASHC5, WASL, WBP1, WBP11, WBP1L, WBP2NL, WBP4, WDCP, WDFY2, WDHD1, WDPCP, WDR1, WDR11, WDR12, WDR13, WDR17, WDR18, WDR19, WDR24, WDR25, WDR31, WDR35, WDR36, WDR37, WDR38,
WDR4, WDR43, WDR44, WDR45, WDR47, WDR48, WDR53, WDR55, WDR59, WDR6, WDR62, WDR70, WDR74, WDR75, WDR76, WDR77, WDR81, WDR83, WDR83OS, WDR87, WDR89, WDR90, WDTC1, WHR1, WIPF1,
WIPF2, WIPI1, WIPI2, WIZ, WNK1, WNK2, WNT1, WNT10A, WNT11, WNT2B, WNT5B, WNT6, WNT7B, WRAP53, WRAP73, WRN, WRNIP1, WSCD1, WTAP, WWC1, WWC3, WWP1, XAF1, XBP1, XDH,
XIAP, XIRP2, XKR9, XPA, XPNPEP1, XPNPEP3, XPO4, XPO5, XPO7, XRCC1, XRCC4, XRN1, XRRA1, XTBD1, XXYLT1, XYLB, XYLT1, XYLT2, YAE1, YAF2, YAP1, YARS1, YBEY, YBX2, YES1,
YIF1A, YIPF2, YIPF4, YIPF5, YIPF6, YIPF7, YJU2B, YKT6, YLPM1, YME1L1, YOD1, YPEL2, YPEL5, YTHDC1, YTHDF1, YTHDF2, YTHDF3, YWHAE, YWHAH, YWHAQ, YY2, ZACN, ZAR1L, ZBBX, ZBED1,
ZBED11, ZBED3, ZBED4, ZBED5, ZBED8, ZBED8L, ZBTB1, ZBTB12, ZBTB14, ZBTB17, ZBTB18, ZBTB2, ZBTB20, ZBTB21, ZBTB22, ZBTB24, ZBTB25, ZBTB26, ZBTB3, ZBTB32, ZBTB33, ZBTB35, ZBTB37, ZBTB39, ZBTB4,
ZBTB40, ZBTB42, ZBTB43, ZBTB45, ZBTB46, ZBTB48, ZBTB49, ZBTB6, ZBTB7A, ZBTB7B, ZBTB8A, ZBTB8B, ZBTB9, ZC2HC1C, ZC3H10, ZC3H12A, ZC3H12C, ZC3H12D, ZC3H13, ZC3H18, ZC3H3, ZC3H4, ZC3H6, ZC3H7A, ZC3H7B,
ZC3HAV1, ZC3HAV1L, ZC3HC1, ZC4H2, ZCCHC10, ZCCHC12, ZCCHC14, ZCCHC2, ZCCHC4, ZCCHC7, ZCCHC8, ZCCHC9, ZCRB1, ZCWPW1, ZCWPW2, ZDHHC13, ZDHHC14, ZDHHC15, ZDHHC17, ZDHHC2, ZDHHC20, ZDHHC21, ZDHHC23, ZDHHC24, ZDHHC3,
ZDHHC4, ZDHHC5, ZDHHC6, ZDHHC7, ZDHHC8, ZDHHC9, ZEB2, ZER1, ZFAND2B, ZFAND4, ZFAND5, ZFAND6, ZFAT, ZFC3H1, ZFHX2, ZFP1, ZFP2, ZFP30, ZFP36, ZFP36L1, ZFP62, ZFP64, ZFP69, ZFP69B, ZFP82,
ZFP90, ZFP91, ZFP91-CNTF, ZFPL1, ZFPM1, ZFR, ZFTRAF1, ZFX, ZFY, ZFYVE1, ZFYVE16, ZFYVE26, ZFYVE27, ZFYVE28, ZGPAT, ZGRF1, ZHX1, ZHX1-C8orf76, ZHX2, ZIC2, ZIK1, ZKSCAN1, ZKSCAN2, ZKSCAN3, ZKSCAN4,
ZKSCAN7, ZKSCAN8, ZMAT1, ZMAT3, ZMAT5, ZMIZ1, ZMIZ2, ZMPSTE24, ZMYM1, ZMYM2, ZMYM4, ZMYND10, ZMYND11, ZMYND12, ZMYND19, ZNF106, ZNF12, ZNF133, ZNF134, ZNF136, ZNF138, ZNF142, ZNF146, ZNF148, ZNF16,
ZNF165, ZNF17, ZNF174, ZNF175, ZNF177, ZNF18, ZNF180, ZNF181, ZNF185, ZNF189, ZNF19, ZNF197, ZNF2, ZNF20, ZNF200, ZNF202, ZNF212, ZNF213, ZNF217, ZNF219, ZNF221, ZNF223, ZNF224, ZNF225, ZNF226,
ZNF227, ZNF23, ZNF230, ZNF232, ZNF233, ZNF234, ZNF235, ZNF239, ZNF24, ZNF248, ZNF253, ZNF254, ZNF256, ZNF26, ZNF260, ZNF263, ZNF264, ZNF266, ZNF267, ZNF268, ZNF273, ZNF274, ZNF275, ZNF276, ZNF277,
ZNF280B, ZNF280C, ZNF280D, ZNF281, ZNF283, ZNF286B, ZNF287, ZNF292, ZNF30, ZNF302, ZNF304, ZNF316, ZNF317, ZNF318, ZNF319, ZNF32, ZNF321P, ZNF322, ZNF324, ZNF324B, ZNF326, ZNF331, ZNF333, ZNF335, ZNF337,
ZNF33A, ZNF33B, ZNF343, ZNF345, ZNF346, ZNF350, ZNF354A, ZNF358, ZNF365, ZNF37A, ZNF382, ZNF383, ZNF384, ZNF385A, ZNF391, ZNF394, ZNF395, ZNF396, ZNF398, ZNF404, ZNF408, ZNF41, ZNF410, ZNF414, ZNF419,
ZNF420, ZNF425, ZNF426, ZNF428, ZNF43, ZNF430, ZNF431, ZNF433, ZNF436, ZNF438, ZNF44, ZNF440, ZNF442, ZNF444, ZNF445, ZNF45, ZNF451, ZNF460, ZNF461, ZNF467, ZNF473, ZNF48, ZNF484, ZNF485, ZNF486,
ZNF487, ZNF490, ZNF491, ZNF496, ZNF500, ZNF501, ZNF503, ZNF507, ZNF510, ZNF511, ZNF511-PRAP1, ZNF513, ZNF514, ZNF516, ZNF517, ZNF518A, ZNF518B, ZNF521, ZNF525, ZNF526, ZNF527, ZNF529, ZNF530, ZNF536, ZNF540,
ZNF546, ZNF547, ZNF548, ZNF550, ZNF551, ZNF552, ZNF554, ZNF557, ZNF558, ZNF561, ZNF566, ZNF567, ZNF568, ZNF569, ZNF57, ZNF570, ZNF571, ZNF574, ZNF575, ZNF576, ZNF579, ZNF580, ZNF581, ZNF583, ZNF584,
ZNF585B, ZNF586, ZNF587, ZNF587B, ZNF589, ZNF592, ZNF593, ZNF594, ZNF596, ZNF598, ZNF605, ZNF606, ZNF607, ZNF609, ZNF610, ZNF611, ZNF614, ZNF616, ZNF621, ZNF623, ZNF627, ZNF628, ZNF639, ZNF641, ZNF644,
ZNF646, ZNF652, ZNF653, ZNF654, ZNF655, ZNF658, ZNF66, ZNF668, ZNF671, ZNF674, ZNF675, ZNF680, ZNF682, ZNF683, ZNF687, ZNF689, ZNF691, ZNF692, ZNF696, ZNF697, ZNF699, ZNF7, ZNF704, ZNF706, ZNF707,
ZNF709, ZNF714, ZNF721, ZNF724, ZNF726, ZNF736, ZNF74, ZNF746, ZNF747, ZNF749, ZNF76, ZNF761, ZNF765, ZNF766, ZNF768, ZNF77, ZNF770, ZNF773, ZNF775, ZNF776, ZNF780A, ZNF780B, ZNF782, ZNF783, ZNF784,
ZNF785, ZNF786, ZNF787, ZNF788P, ZNF789, ZNF790, ZNF791, ZNF792, ZNF793, ZNF8, ZNF800, ZNF805, ZNF81, ZNF816, ZNF821, ZNF829, ZNF83, ZNF830, ZNF836, ZNF837, ZNF839, ZNF84, ZNF845, ZNF846, ZNF85,
ZNF865, ZNF875, ZNF878, ZNF879, ZNF91, ZNF92, ZNFX1, ZNG1B, ZNHIT3, ZNHIT6, ZNRF1, ZP3, ZPR1, ZRANB2, ZRANB3, ZSCAN10, ZSCAN12, ZSCAN2, ZSCAN20, ZSCAN21, ZSCAN22, ZSCAN23, ZSCAN25, ZSCAN26, ZSCAN29,
ZSCAN32, ZSWIM2, ZSWIM3, ZSWIM7, ZSWIM8, ZSWIM9, ZUP1, ZW10, ZWILCH, ZWINT, ZXDC, ZYG11A, ZYG11B, ZYX, ZZEF1, ZZZ3
